# Dendritic cells, Adipose

Organism: Homo sapiens
Source: singleCellBase
Tissue: Adipose

Markers, PMID 32066997 (1):
XK

Papers: Single-cell analysis of Human adipose tissue identifies depot and disease specific cell types
